Organism: Gallus gallus
Source: Gene Ontology annotations
Aspect: molecular function
Evidence codes: IEA electronic annotation

Genes annotated directly (2):
- OGFR: enables, IEA
- OGFRL1: enables, IEA

GO term: opioid growth factor receptor activity
Combining with the opioid growth factor (OGF, met-enkephalin) and transmitting the signal across the nuclear membrane. Met-enkephalin is an endogenous opioid peptide that binds to opioid and opioid growth factor receptors, regulating tissue growth in a variety of cellular processes.
Identifier: GO:0140625
Synonyms: methionine enkephalin receptor activity
Parent terms: is a peptide receptor activity
